Organism: Gallus gallus
Source: Gene Ontology annotations
Aspect: biological process
Evidence codes: IBA biological aspect of ancestor; IEA electronic annotation

Genes annotated directly (2):
- DPYD (dihydropyrimidine dehydrogenase): involved in, IEA
- LOC101747367 (uricase-like): involved in, IBA

Further genes annotated to more specific terms (2):
- XDH (xanthine dehydrogenase)
- GDA (guanine deaminase)

GO term: purine nucleobase catabolic process
The chemical reactions and pathways resulting in the breakdown of purine nucleobases, one of the two classes of nitrogen-containing ring compounds found in DNA and RNA, which include adenine and guanine.
Identifier: GO:0006145
Synonyms: purine base breakdown; purine base catabolic process; purine base catabolism; purine base degradation
Parent terms: is a purine nucleobase metabolic process; is a nucleobase catabolic process; is a purine-containing compound catabolic process
Child terms with annotated genes: guanine catabolic process (1); hypoxanthine catabolic process (1); xanthine catabolic process (1)
